Eliurus majori: curated Gene Ontology annotations
Source: UniProt-GOA
Evidence codes: ISS sequence or structural similarity

mitochondrial inner membrane (cellular component, GO:0005743)
- MT-CYB (Cytochrome b): located in, ISS
